# regulation of microtubule-based movement

Organism: Bos taurus
Source: Gene Ontology annotations
Aspect: biological process
Evidence codes: IBA biological aspect of ancestor; IEA electronic annotation

Any process that modulates the rate, frequency, or extent of microtubule-based movement, the movement of organelles, other microtubules and other particles along microtubules, mediated by motor proteins.

Genes annotated directly (4):
- MAP4 (microtubule associated protein 4): involved in, IBA
- FNTB (farnesyltransferase, CAAX box, beta): involved in, IEA
- HDAC6 (histone deacetylase 6): involved in, IEA
- FNTA (farnesyltransferase, CAAX box, subunit alpha): involved in, IEA

Further genes annotated to more specific terms (34):
BBS1, BBS2, BBS4, BORCS5, CATSPER1, CCDC40, CFAP20, CFAP206, CFAP298, CFAP43, CFAP69, CLXN, DEFB1, DNAAF1, DRC1, DRC2, DYNLT2B, GAS2L2, GRK2, IQCF1, IRGC, KIF9, LAMP1, MKKS, OR4M1,
PRDM14, RNASE10, RUFY3, RUFY4, STK11, TACR1, TACR2, TACR3, TPPP2

Identifier: GO:0060632
Parent terms: is a regulation of microtubule-based process
Regulates: regulates microtubule-based movement
Child terms with annotated genes: regulation of cilium movement (27); regulation of organelle transport along microtubule (3); regulation of intraciliary retrograde transport (2); regulation of retrograde axon cargo transport (2)
